Organism: Homo sapiens
Source: DIANA-TarBase v9

Targets supported by CLASH (12):
DHX9, DMTN, EEF1D, EIF4ENIF1, ENO2, FKBP3, LRBA, NFKBIL1, TESK2, TLK2, ZC3H18, ZNF703

Targets supported by CLASH, HITS-CLIP (2):
- DIDO1 (death inducer-obliterator 1)
- ENAH (ENAH actin regulator)

Targets supported by CLASH, HITS-CLIP, PAR-CLIP (2):
FAR1 FAM120A

Targets supported by CLASH, PAR-CLIP (3):
C1QBP, RABGAP1, SLC25A23

Targets supported by HITS-CLIP (726):
C15orf40, SCN2A, RCL1, ENSG00000273155, IGF1R, ITGB8, GAS2L3, BCL9, PIK3CA, UNC5C, FTSJ1, UCHL5, OTUB1, YAF2, RALYL, DYNC2H1, PLAA, RFX3, FBXL5, PSAP, GLE1, NEMF, OPA1, RRP15, PNRC2,
ECHDC1, PI4KA, GAB1, IPO8, SPTLC2, DCUN1D1, SVBP, PSMB8, DOCK8, ENSG00000288000, JADE2, ERCC6, PRUNE2, STX12, WDR91, USP24, ZDHHC5, VPS26A, TEX10, NPHP3, TLN2, PCDHAC1, HEBP2, ECE1, ZNF566,
WNK3, PECR, RSPRY1, UBQLN4, ZMYM4, RPS10-NUDT3, VDAC3, TF, CPT2, OLFM3, PKP3, SMAD2, REV3L, GREB1, FER, DMTF1, NEDD9, TMEM26, RNF11, GMCL1, SOS2, ZBTB44, SUN2, GMFB, EPG5,
ARIH1, EIF4A2, OSBPL11, STIM1, CHSY3, THOC7, KLHL22, EFEMP1, SRP19, XRCC5, LRRC41, GALNT1, DSCAM, PNO1, SIN3A, ZNF451, MID2, PLEKHA5, APC, ITGB2, PRRC1, RPS8, TRERF1, ZNF780A, SMURF2,
SENP2, PHF6, RNF216, TMEM87A, SPTBN2, EEIG2, DPY19L3, MTMR1, KTN1, SELENOT, RANBP2, RNF149, DAAM1, EPC2, GFRA1, SPRED1, KCNMA1, PLEKHA6, HIRA, APEX1, BTBD8, KCND2, PURA, EIF4E2, NRAS,
YWHAH, MREG, PGAP1, ENSG00000248751, IPO11, ING3, DNAJC1, STC1, CTAGE15, CUL4B, ATP6V1G2-DDX39B, PRRC2B, TRPC4AP, PLEKHA2, PTK2, PDCD10, FBLL1, AP4S1, MARS2, PTPRA, ATRN, AGPS, TTC28, ATRNL1, NEXMIF,
PCDH17, SYNE2, DST, DOCK6, ERC1, PBRM1, RBM23, PTBP3, SUCLA2, BRD10, RAVER2, ABL2, PCDHA3, AP2B1, VCPKMT, PRPF6, ACBD3, ZBTB33, ALS2, TET2, PIKFYVE, ZNF462, GOLGA5, GLYR1, LARP4,
GFM2, NPTX2, ZFHX4, ELP1, ARID2, PCDHA11, RAPGEF2, RNF19A, AIFM1, CPEB2, RNF146, SCN3A, IARS1, EIF3M, SHISA6, SDR42E1, DOP1A, FKBP4, FBXO33, MAPK8, NAB1, RFT1, SAR1A, PHTF1, PCDHA2,
APPBP2, YBX1, KIF21B, KIF16B, BTBD10, UTP15, PDS5B, ELF1, ATP2B2, SPATA20, ZNRF2, FNIP2, DCP2, PPM1D, STK4, THAP11, DUSP6, CHCHD4, BCL2L1, PSMD12, ARPP21, ENSG00000258830, BTAF1, MBD5, SYNE1,
SEC61G, SH3GL2, ANKRD28, EIF4B, STAM, SELENON, SPCS3, NUP107, SLC30A6, HEXIM1, SORL1, LDLR, BGN, RASSF8, NHLRC2, FMC1-LUC7L2, SLC49A4, ENSG00000260836, DNMT3A, SERPINE2, DCN, BPTF, CACUL1, ACO2, SCRN3,
MYO5A, PPP1R12B, CASTOR1, MBNL2, MED12, ITSN1, ENPP1, RBBP7, MAPK10, LMBRD1, PIAS1, GRHL1, ADRA1B, MACF1, NR6A1, SLC7A11, ATP6V1F, ERH, DTX3L, NPAS2, ADH5, SCHIP1, MBD2, CYP24A1, SDCCAG8,
PDK3, LRRN2, SEZ6L2, PLRG1, GPAT4, NUP50, RALGAPA2, LGALS8, UBE4B, PCDHAC2, RET, GNG12, RETREG3, COCH, KAT7, FZD4, DROSHA, FBXO3, ROCK2, ARF6, WDR17, PHLPP2, PTBP2, RCOR1, FNDC3A,
PCDHA8, ZNF106, LDHA, MORC3, ATP6AP1, FILIP1L, MYCBP2, RETREG1, GFPT1, MMP14, KANSL1L, ACTB, DHX29, POU2F1, BICC1, AAGAB, SORBS1, BLTP1, PARP12, PRELID3B, FBXO42, PCDHA9, ERLEC1, TMEM132B, ATP11B,
TLCD4-RWDD3, CDS2, EXOC6, LONP2, NDUFS1, MVP, ONECUT2, EXOC2, PCDHA1, C6orf62, VIPAS39, CSTF3, FRYL, ZFY, PCDHA4, NRBP1, HNRNPLL, KAT6B, SPTB, HYCC2, ADGRG6, ZNF326, GASK1B, NYAP2, NALCN,
PTGIS, AKAP6, CPD, CTNND1, LSM14A, DYM, SCCPDH, MBOAT2, MAST4, KMT5B, LRRC2, MTIF3, RWDD3, ENSG00000261147, HS6ST3, RPS6KC1, LTN1, LRRC14, SYT11, MRPL30, ATP2A3, RSBN1, TAGLN, RPS17, COL12A1,
C14orf93, FBXO16, PEAK1, PPP6C, MICOS10-NBL1, ASNS, UBE2O, ITPR1, STXBP6, PCDHA12, PPP1R8, KLHL15, BFAR, UBE2K, CNKSR2, TSC22D1, EIF3E, PRKAA1, DOCK7, PITPNB, GFM1, COPG1, FBXO11, GPR158, PGM3,
LEMD3, FAM91A1, BEX3, HAS2, NCOR1, ATP8A1, PLXNA1, MED12L, RNFT1, DLG2, HEATR1, PSME4, NR2F2, PTGFRN, SIAH2, BRWD3, GPR137C, SETX, AHCYL2, ANK3, MPRIP, DMD, ETNPPL, CHM, SH3RF3,
RNF157, ABCB10, NAP1L3, TBC1D10B, TRPC5, RUFY2, F2R, FOCAD, KLF9, SMCR8, ARHGAP32, AKAP9, DNAJC3, RSRC2, ETFRF1, RPL34, FAM171A1, GTF2I, ITGAV, SLC35A5, AP3B1, SECISBP2, HECW2, SCUBE2, ARHGEF18,
ACAP2, DCLK1, NALF1, AFF4, RPS6KA3, CTR9, BACE1, LRRFIP1, PTPRZ1, GCC2, WWC3, SYT9, SEC61A2, NCOA7, DNTTIP2, ALG8, ST3GAL6, MOCS3, TSHZ1, SMARCD1, AFF2, CCDC92, TARDBP, CTPS2, GRIN2B,
RNF128, SNX17, KLF6, NAV2, ANKHD1, ERBIN, VPS54, TRO, ANKRD63, TGFA, TUB, ZC3H14, PSD3, GNAI2, LAS1L, PHC2, IQCJ-SCHIP1, PUM1, CC2D1A, NAA15, APLP2, PLPPR5, TENT5C, ENSG00000257767, BRAF,
TENM3, PIP4K2C, SUGP2, FRZB, POLE4, PHF3, CXXC4, FMNL2, GHITM, JAZF1, JPH4, UPF2, MRAS, ADAM17, ROBO1, STAT1, GLRX3, POLR3C, PRRG1, NHSL2, AC079447.1, KCNA3, UTP6, R3HDM2, VCPIP1,
PARP4, OXR1, SLC25A11, ZNF362, ABCA3, RARS1, TMEM65, BZW2, ATP2B4, NIPSNAP3A, ADIPOR2, EML5, PSMD14, TNKS, IDE, TUG1, ENSG00000283761, FAM234B, PPHLN1, WASF1, PATZ1, HNRNPD, KIF21A, ZFC3H1, ZBTB34,
POLD3, DAGLB, SRCIN1, ATF1, CUL5, GORASP2, SYNM, CXXC5, XPO4, TRIP12, PDCD2L, IFT81, TMED7, ARRDC3, LIN7C, SMURF1, ATL1, SIK3, ETNK1, LUC7L2, MAT2A, CRYM, ZBTB41, AKAP11, MCTP1,
GTF2A1, PCDHA5, SH3D19, CCT7, SIK2, PTPRR, CTNND2, MARCHF5, UBA2, BHMT2, DGKD, CDC42, ANAPC7, CLPX, HELZ, RAP1B, COPE, TPD52L2, SNX4, ACADSB, HADHA, DNAJC14, SRRM4, SBNO2, STAT3,
PCDHA10, TRIO, TSPAN9, XRN2, PCDHA13, LRRC7, TTC3, LAMTOR1, BMP4, NFIA, CAMK2D, APEX2, SEH1L, SPATA7, LATS1, USP9X, ELAC2, TENT4B, MAP2K1, SP4, TRMT5, GOLGA4, ALG13, ATF2, TMED7-TICAM2,
DICER1, TATDN1, EHBP1, BSN, PEX19, LAMA2, SMARCA4, CS, ST8SIA3, SLC12A6, PCDHA7, COPB1, TANGO6, EBF3, CACNA2D1, NBAS, DDX52, GEMIN5, CHUK, FRY, FTO, TRIP11, CPNE4, EDN1, ALDH2,
CPEB4, NUP160, SENP6, TMX2-CTNND1, SRP54, PCM1, RNMT, PAXBP1, ENSG00000282218, TTBK2, CCDC88A, NUMB, DELE1, ZWILCH, HECTD4, NUDT3, SYT14, AOX1, YWHAZ, SLC25A16, TRIAP1, VPS13A, HIP1, PCDHA6, LIN54,
RASA1, PPL, RAI14, TIMM9, RNF40, EPS15L1, UBXN7, ING1, CYFIP1, SLC7A6, USP10, DYNC1LI2, RLF, LYSET, ENSG00000258864, PNCK, ATRX, ABCA5, FBXW7, ENSG00000289694, ANKHD1-EIF4EBP3, RAN, EEIG1, TTF1, HEATR6,
DCX, TNFAIP3, TFCP2, WWC2, DSEL, MAML3, RSL24D1, CLPB, WSB1, KDM5B, PWP1, NEGR1, CREB1, SEMA6A, NNAT, EIF2B1, FBXO5, SLTM, OSBPL9, IFT57, PPP6R1, ENSG00000264324, SLC50A1, RUNX1T1, FZD6,
GREM1

Targets supported by HITS-CLIP, PAR-CLIP (323):
ATP6V1A, CRIM1, CAPRIN1, DDX39B, FAT1, SRRM1, ALDH18A1, RUFY3, KIF1B, GOLGB1, CEP350, PCNX1, RPS19, SLC71A1, EP300, DDOST, LRRC8A, LRP6, FDFT1, ATXN2L, CDH1, HSPA9, EMC2, EIF4G2, BMPR2,
PRKDC, SMG1, SPTAN1, RAD54L2, ANK2, KBTBD7, MDN1, TBP, MED10, TRAK2, SSX2IP, ACACA, PEBP1, UBR4, CCT6A, COPA, DCTN1, TANC2, UBL3, PDS5A, ITPR3, DDX54, FRS2, MGA, C5orf24,
HSP90AA1, CLTC, RPL28, SESN1, ANKRD52, SRSF6, TXLNA, WAC, CCNK, QSER1, VIM, SBNO1, NUP155, ESYT1, FIP1L1, CTBP1, CSDE1, HERC1, VIRMA, NCOA6, CAPZB, PPM1A, GUSB, TPR, ARCN1,
NUFIP2, ZNF292, MARCHF6, CPSF6, PPP6R3, CCDC186, PRP4K, ARID4B, FEM1B, AQR, ARHGAP5, POGZ, UBE2L6, VGLL4, CNOT1, PCGF1, TUBB, MIER3, GPD2, PNISR, MYLIP, ANKRD50, TMED10, SEC24C, SHOC2,
FOS, RSU1, VARS1, LRRN1, ANKRD11, UBAP2, AMD1, GLCCI1, UBQLN2, PCF11, USP7, SEC16A, EMC1, CDC42BPB, PSMD1, CHD3, PNPT1, INO80D, CREBBP, FAM117B, PANK2, MED19, ECPAS, DAG1, ARFGEF2,
HDLBP, FBN1, EPS15, LIMCH1, PTPN14, LARP1, SF3B1, SETD5, PDCD6IP, ERGIC3, TMEM184B, TAX1BP1, NF1, DYNC1H1, RNF10, IFT46, HUWE1, CTDSPL2, MED13, MAPK6, TRAPPC8, KANSL1, DDX3X, SRF, PSMB3,
BTG1, TNPO1, MRPL22, BLTP2, ZNF260, SENP5, IPO5, JADE1, ATP2B1, API5, RALGAPB, UBN2, RBSN, ERGIC2, PPAT, EAF1, DSP, TBC1D20, NR2C2, CSNK2A1, ELOVL5, AHCTF1, HERPUD1, SLC25A3, ZFHX3,
ASH1L, SESN3, SYDE1, RAD23B, WDFY3, CIZ1, DENND4C, EGFR, MYH9, PHC3, NOLC1, BIRC6, MDM2, RBM14, EPC1, GATAD2B, DOCK5, KMT2C, GIGYF2, ATXN2, AFDN, OGT, RAB10, RPS6KA2, HNRNPAB,
CCT2, ZNF281, VCP, CHD9, RAD21, TLE3, POLR2G, LRPPRC, PPP1CB, SLC35A4, RPN2, CPSF7, WNK1, UBE2I, RPL13, CALU, PRDM10, MYO1B, SLC2A1, MCL1, CDV3, RNF145, RMND5B, NUCKS1, KMT2B,
ZCCHC14, LRRC59, MAML1, ACTN4, DEGS1, FEM1C, AFF1, ARID1A, NIPBL, TRRAP, CCNJ, NAT10, HNRNPDL, MINK1, IL6ST, CLPTM1, HIPK3, PANK3, HAPSTR1, YIPF5, PPP1R12A, RIF1, BAZ2A, THRA, EIF4A3,
ZFAND3, CEP95, EPN2, SRSF11, MYO18A, TNRC6C, DDX5, ANKRD17, WBP2, R3HDM1, ZBTB1, MBNL1, NCOA3, ADGRL2, OSBPL8, HTT, PRPF8, BAZ1B, MAP4K4, AP1B1, YWHAG, HSP90AB1, FOXJ3, ANKFY1, SPAG5,
EMSY, PDPK1, FNBP4, PUM2, FAM168A, TMEM248, CHD4, MAP1B, HECTD1, KAT6A, TNRC6B, FASTKD5, SON, HLF, BTBD7, RAF1, ATP2A2, KLHL18, ZFR, ENSG00000285404, SLC38A2, SF3B3, HNRNPK, JAG1, KPNB1,
SPTBN1, EGR1, PTEN, SEC24B, LTAP1, PRRC2C, RRM1, GART, USP33, NFAT5, HNRNPH2, EIF4EBP2, KRT19, ELF2, RBM27, GSKIP, DMXL1, CANX, MED13L, TNPO2, SMCHD1, SS18, YTHDF3

Targets supported by HITS-CLIP, qCLASH (4):
DCTN4, MED23, TIMP2, UQCRC2

Targets supported by PAR-CLIP (1491):
AAK1, ABCA2, ABCC5, ABHD13, ABL1, ABTB3, ACADVL, ACIN1, ACLY, ACTG1, ACTMAP, ACVR1B, ACVR2B, ADAM9, ADCY1, ADCY6, ADD2, ADD3, ADNP, ADNP2, ADRB1, ADRM1, AEBP2, AEN, AGAP1,
AGAP3, AGL, AGO1, AGTRAP, AHCY, AHCYL1, AHSA1, AIDA, AIMP1, AIP, AKAP1, AKAP10, AKAP13, AKIRIN1, AKIRIN2, AKT1S1, ALAS1, ALKBH5, AMOT, AMOTL1, AMOTL2, ANGPTL4, ANKLE2, ANKRD12, ANKRD13D,
ANKRD27, ANKRD40, ANLN, ANP32A, ANP32E, ANXA11, ANXA5, AP1G1, AP2S1, AP3D1, APCDD1, APOBEC3C, APOLD1, APP, ARF4, ARGLU1, ARHGAP11A, ARHGAP29, ARHGAP35, ARHGAP42, ARHGEF17, ARHGEF2, ARID1B, ARID3A, ARID3B,
ARIH2, ARK2N, ARL2BP, ARL5B, ARL6IP1, ARL6IP5, ARMH3, ARPC2, ASB6, ASF1B, ASNSD1, ASPM, ATAD1, ATF6, ATL3, ATN1, ATP1A1, ATP1B1, ATP2C1, ATP5F1B, ATP5F1C, ATP5MC1, ATP5MC3, ATP5PF, ATP6V0B,
ATP6V0E1, ATP6V0E2, ATP6V1H, ATXN1L, ATXN7-1, ATXN7L3B, AURKB, AXL, B4GALT3, B4GALT5, BACH2, BAG1, BAG2, BAG3, BAG4, BAG6, BAIAP2L2, BAZ1A, BBX, BCAR1, BCAR3, BCL2L13, BCL9L, BCLAF1, BCOR,
BEND3, BHLHE40, BMI1, BNIP2, BPNT2, BRD2, BRD4, BRK1, BSDC1, BSG, BTBD3, BTBD9, BUB1B, BUD31, C11orf58, C17orf47, C18orf32, C19orf53, C1orf116, C1orf35, C1orf50, C1QL3, C21orf58, C3, C8orf33,
C9orf78, CABLES1, CACHD1, CALM1, CALM2, CALM3, CAMKK2, CAND1, CAPN2, CAPNS1, CASC3, CASZ1, CAV1, CBFA2T2, CBL, CBX5, CCAR1, CCDC6, CCNA2, CCNB1, CCND1, CCNE2, CCNG1, CCNL2, CCT3,
CCT4, CCT5, CD164, CD2BP2, CD4, CD55, CD63, CDAN1, CDC123, CDC37, CDC42SE1, CDC50A, CDH3, CDK12, CDK13, CDK19, CDK2AP1, CDK6, CDK9, CDKN1A, CDKN1B, CDKN2AIP, CDS1, CELF1, CELSR3,
CENPF, CENPN, CENPV, CEP170B, CEP63, CEP72, CEP85, CEP97, CERS2, CFAP276, CGGBP1, CHAMP1, CHD1L, CHD2, CHD7, CHD8, CHID1, CHKB, CHST10, CIAO2B, CIC, CINP, CIRBP, CIT, CKAP2,
CKAP5, CLCN2, CLCN3, CLDN12, CLDN4, CLDND1, CLINT1, CLN6, CLSTN1, CLUH, CMTR2, CMYA5, CNBP, CNIH4, CNNM3, CNNM4, CNOT2, CNOT3, CNOT6, CNOT9, CNPY2, CNST, COG5, COL4A1, COL4A5,
COLEC12, COPB2, COPS3, COQ4, CORO1C, COX11, COX5B, CPS1, CPSF2, CRAMP1, CREB3L1, CRKL, CRTAP, CRYBG1, CSAG1, CSRNP2, CSTF1, CTBP2, CTCF, CTDNEP1, CTNNBL1, CUL1, CUX1, CWC25, CYB5A,
CYP1B1, CYP2U1, CYTH3, DAPK1, DARS1, DAXX, DAZAP1, DCAF11, DCAF12, DCAF4, DCAF7, DCAF8, DCLRE1C, DCTN5, DCUN1D2, DDHD1, DDI2, DDIT4, DDX24, DDX39A, DDX41, DDX49, DDX56, DDX6, DENND4B,
DFFA, DGAT1, DHX15, DHX32, DHX33, DHX38, DHX40, DIAPH1, DIP2B, DIS3, DKC1, DLAT, DLG1, DLG5, DNAAF2, DNAAF5, DNAJB1, DNMBP, DNMT1, DR1, DRAP1, DSC2, DSG2, DSTYK, DTL,
DUS1L, DUSP1, DUSP16, DUSP22, DUSP4, DUSP5, DVL1, DVL3, DYNLRB1, DYSF, E2F7, E2F8, EDC4, EDRF1, EED, EEF1A1, EEF1E1, EEF1G, EEF2K, EFNA4, EHF, EIF3CL, EIF3D, EIF3J, EIF4G1,
EIF4G3, EIF5, EIF5A, ELAVL1, ELF4, ELOA, EMC7, EMP3, EN2, ENO1, ENSG00000111780, ENY2, EP400, EPAS1, EPB41, EPHA2, EPHA4, ERAL1, ERBB3, ERGIC1, ERLIN1, ERLIN2, ESF1, ESPL1, ESRP2,
ETS1, ETV4, EVC, EWSR1, EXD1, EXD2, EXOC7, EXOC8, EXOSC10, EXT2, EYA3, F11R, FADS2, FAF2, FAM168B, FAM199X, FAM219A, FAM76B, FANCM, FASN, FASTK, FBRSL1, FBXL13, FBXO41, FBXO8,
FBXW11, FECH, FERMT1, FGD6, FGFRL1, FH, FHIP2B, FHOD3, FIBP, FIGNL1, FIZ1, FKBP8, FLAD1, FLNA, FLNB, FLNC, FMNL1, FMR1, FNBP1, FNBP1L, FNDC3B, FOSL1, FOSL2, FOXJ2, FOXK2,
FOXM1, FOXO1, FRK, FRMD4A, FUS, FXR2, FYCO1, FZD7, G3BP1, G3BP2, GABARAPL2, GADD45A, GADD45GIP1, GALNT2, GALNT6, GANAB, GATAD2A, GBF1, GGA1, GGA2, GGH, GIMAP6, GJC1, GLI2, GM2A,
GMPPB, GNA12, GNA13, GNAS, GNB2, GNB3, GNL1, GNL3, GNL3L, GNPTAB, GOLGA2, GOLGA7, GOLM1, GPAA1, GPATCH2, GPATCH2L, GPATCH8, GPBP1, GPC1, GPR180, GPS1, GRAMD1B, GRB7, GRIPAP1, GRN,
GSE1, GSK3B, GTF3C6, GXYLT1, H2BC17, H2BC3, H4C14, H4C5, H6PD, HAUS6, HCFC1, HCN3, HDAC3, HDGFL2, HEBP1, HEMK1, HEPHL1, HERC2, HGH1, HGS, HIBADH, HIC2, HIF1A, HINT3, HIPK2,
HIVEP2, HIVEP3, HLCS, HMG20B, HMGB3, HMOX2, HNF1B, HNRNPA3, HNRNPF, HNRNPL, HNRNPR, HNRNPU, HNRNPUL1, HNRNPUL2, HOXB9, HP1BP3, HSF1, HSP90B1, HSPA5, HSPA8, HSPB1, HSPG2, HYAL2, HYLS1, HYOU1,
ICE1, IDH3B, IER5, IER5L, IFI6, IFITM1, IFNGR2, IFRD2, IFT22, IGFBP4, IGLL1, IGSF8, IKZF1, IKZF3, IL16, IL18BP, ILF3, ILRUN, IMPDH2, INIP, INO80, INTS1, INTS5, IP6K2, IQCH,
IQSEC2, IRF2BPL, IRF4, IST1, ISY1-RAB43, ITGA2, ITGA3, ITGB4, ITPRIP, ITPRIPL2, JAGN1, JAK1, JARID2, JMJD6, JUNB, KCMF1, KCNH6, KCTD3, KDM2A, KDM3B, KDM6B, KHDRBS1, KHSRP, KIAA0040, KIAA0319L,
KIDINS220, KIF13B, KIF15, KIF1C, KIF5B, KIFBP, KIRREL1, KISS1, KLF11, KLF13, KLF16, KLF3, KLHDC8B, KLHL9, KMO, KMT2D, KMT2E, KPNA2, KRAS, KRT80, KRTCAP2, LAD1, LAMB3, LAMC1, LAMP2,
LASP1, LATS2, LBHD1, LBR, LCK, LCOR, LDB1, LDHB, LEPROTL1, LGALS3, LGALSL, LGR4, LIMK1, LIN28A, LMBR1, LMBR1L, LMLN, LNPEP, LONP1, LPGAT1, LPIN1, LRIF1, LRRC24, LRRC58, LRRC8B,
LRRC8C, LSM2, LYAR, M6PR, MAD2L1, MAD2L1BP, MAGEA12, MAGED1, MAGED2, MAGI1, MAIP1, MAK16, MAL2, MAN2A2, MANBA, MAP2K4, MAP3K3, MAP3K9, MAP4, MAPK1, MAPK14, MAPKAP1, MAPKAPK2, MAPKAPK3, MAPRE1,
MARCHF7, MARCKS, MARK2, MARS1, MAT2B, MATK, MATR3, MBD3, MBD6, MBNL3, MBOAT7, MCFD2, MCM2, MCM3, MCM4, MCM6, MCRS1, MEA1, MED1, MED15, MED20, MED26, MED29, MED31, MEGF8,
MEGF9, MEX3C, MFAP1, MFSD12, MGAT1, MGAT4B, MGAT5, MGAT5B, MGLL, MGST1, MICAL3, MICB, MID1IP1, MIDEAS, MIDN, MINDY3, MITD1, MITF, MKI67, MKKS, MKNK2, MLEC, MLF2, MLX, MLXIP,
MOB1A, MOCOS, MOGS, MRM2, MROH1, MRPL19, MRPL24, MRPL27, MRPS10, MRRF, MSANTD4, MSH6, MSI2, MSL1, MT-CO1, MT-ND1, MT-ND2, MT-ND5, MTCL2, MTF1, MTF2, MTHFD2, MTMR12, MTMR14, MTMR3,
MTOR, MTPAP, MTPN, MTREX, MTSS2, MTUS1, MUL1, MXRA7, MYC, MYCN, MYL6, MYO10, MYO15A, MYO1E, MYSM1, NACA, NADK, NARF, NAV1, NBEA, NBEAL2, NBR1, NCAPG, NCK1, NCKIPSD,
NCOA2, NCOR2, NCSTN, NDC1, NDEL1, NDRG3, NDUFA12, NDUFA8, NDUFAF6, NDUFB10, NDUFB11, NDUFS2, NDUFS6, NECAB1, NELFCD, NEO1, NF2, NFE2L2, NFIC, NFIX, NFKB2, NFYA, NHSL1, NHSL3, NIBAN2,
NID1, NIPSNAP1, NKRF, NKTR, NME1, NME1-NME2, NME6, NOL11, NOL6, NOM1, NONO, NOP56, NOP9, NOTCH2, NPTX1, NR1D2, NR1H2, NR2C2AP, NR3C1, NRIP1, NSD1, NSD2, NSD3, NSF, NSUN3,
NUCLEOLIN, NUDT21, NUMA1, NUP153, NUP188, NUP210, NUP214, NUP43, NUP58, NUP62, NUP88, NUP98, NUTF2, NVL, NXN, NXT1, OAZ1, OBI1, OGA, OGG1, ORC6, OS9, OSBPL3, PABPC1, PACC1,
PAFAH1B2, PAFAH1B3, PAIP2, PALM2AKAP2, PARP9, PATL1, PAXIP1, PCBP2, PCBP4, PCDH1, PCDH7, PCDHGA12, PCDHGC3, PCGF3, PCNA, PCNT, PCNX3, PDCD11, PDCL, PDE7A, PDIA6, PDIK1L, PDLIM5, PDPR, PDXDC1,
PDXK, PEX13, PFDN2, PFKP, PHAX, PHB2, PHC1, PHF12, PHLDA1, PHRF1, PI4KB, PICALM, PIGS, PIGV, PIP4K2A, PIP5K1A, PITPNA, PITPNM3, PIWIL1, PKM, PKN2, PKP4, PLAG1, PLAGL2, PLAU,
PLCG1, PLEC, PLEKHA3, PLEKHF2, PLEKHO2, PLK1, PLOD1, PLP2, PLXNA3, PMAIP1, PNMA5, PNN, PNRC1, PODXL, POGK, POLDIP3, POLE, POLL, POLR3E, PON2, POSTN, PPA2, PPAN-P2RY11, PPARGC1B, PPFIA1,
PPIA, PPP1R10, PPP1R15B, PPP2CA, PPP2CB, PPP2R2A, PPP2R2C, PPP2R5A, PPP3CA, PPP4R3A, PPT1, PPTC7, PRCC, PRCP, PRDM2, PRDM4, PRDM5, PRDX1, PRDX2, PRELP, PREPL, PRICKLE1, PRIM1, PRKACB, PRKAR1A,
PRKAR2A, PRKCD, PRKCSH, PRMT2IP, PRPF19, PRPF40A, PRR11, PRR14L, PRRC2A, PRSS23, PRSS8, PSD2, PSMA5, PSMB2, PSMC1, PSMC2, PSMC3, PSMD13, PSMD2, PSMD3, PSMD6, PSMD7, PTBP1, PTGES3, PTPN12,
PTPN21, PTPN3, PTPN4, PTPRF, PTPRK, PYHIN1, QRICH1, RAB11A, RAB11FIP1, RAB11FIP4, RAB14, RAB18, RAB35, RAB4A, RAB6A, RAB7A, RAB8A, RAB8B, RACK1, RAE1, RAI1, RANBP10, RAP1GAP, RAP1GAP2, RARA,
RASSF3, RB1CC1, RBBP4, RBBP8, RBKS, RBL2, RBM12, RBM15B, RBM25, RBM3, RBM33, RBM39, RBM4, RBM47, RBMS1, RBMX, RBPJ, RC3H1, RCHY1, RDH11, RECK, RECQL, REEP4, REL, RELA,
REPIN1, REPS1, REPS2, RERE, RESF1, RETREG2, RFC3, RFX7, RHOBTB2, RICTOR, RIMS3, RIOX1, RIT1, RLIM, RMDN1, RMND5A, RNASEH2A, RND3, RNF111, RNF185, RNF187, RNF213, RNF215, RNF38, RNF41,
RNF6, RNF7, RNPEP, RPA1, RPAP1, RPL17, RPL19, RPL29, RPL36AL, RPL37A, RPL38, RPL4, RPL6, RPLP0, RPP30, RPRD1A, RPRD2, RPS14, RPS27L, RPS28, RPS7, RREB1, RTN4, RTN4RL2, RTRAF,
RTTN, RUBCN, RYBP, S100A11, SACM1L, SAE1, SAP130, SAPCD2, SARAF, SARS1, SART1, SART3, SASH1, SAV1, SAXO1, SC5D, SCAF1, SCAF4, SCAF8, SCAMP2, SCAP, SCN1A, SCYL2, SDHD, SEC23IP,
SEC24A, SEC61A1, SELENOM, SELENOS, SELENOW, SEMA4B, SEMA4C, SEMA4G, SENP3, SEPTIN8, SEPTIN9, SERF2, SERINC1, SERINC3, SERP1, SERTAD2, SERTAD3, SET, SETD1A, SETD1B, SETD2, SETD7, SETDB1, SF3A1, SF3A2,
SF3B2, SFRP1, SGCB, SGMS1, SGPP2, SH3BP5L, SH3GLB1, SH3KBP1, SHISA4, SHMT2, SIKE1, SIPA1L2, SIPA1L3, SIX4, SKI, SLBP, SLC16A1, SLC19A2, SLC20A1, SLC22A23, SLC25A25, SLC25A46, SLC25A6, SLC29A1, SLC30A1,
SLC30A9, SLC35A2, SLC35B2, SLC35D1, SLC35E1, SLC35H1, SLC39A1, SLC39A9, SLC3A2, SLC45A4, SLC46A1, SLC5A3, SLC5A6, SLC7A1, SLC7A5, SLCO4A1, SLX4IP, SMAD3, SMARCA5, SMARCB1, SMARCC2, SMC3, SMC4, SMG5, SMG7,
SMIM13, SMIM8, SMYD5, SNRNP200, SNRPD1, SNU13, SNX12, SNX8, SOAT1, SOCS4, SOCS7, SOD2, SP1, SP2, SP3, SPAG9, SPCS1, SPEN, SPG11, SPIN1, SPINT1, SPPL3, SPRED2, SPRING1, SRCAP,
SRP14, SRP9, SRPRA, SRPRB, SRRM2, SRRT, SRSF1, SRSF10, SRSF3, SRSF4, SSH1, SSR1, SSR2, SSR3, ST14, ST3GAL1, ST7, ST8SIA4, STARD3, STARD4, STARD7, STARD9, STAT2, STING1, STIP1,
STK32C, STK35, STK38L, STK40, STRBP, STT3A, SUB1, SUCO, SUGP1, SUOX, SUPT7L, SUZ12, SYNCRIP, SYNDIG1, SYNGR2, SYT12, SYTL5, SZRD1, TACC3, TACO1, TADA2B, TAF15, TAF4B, TAF6L, TANC1,
TAOK1, TAPBP, TARBP2, TASOR2, TATDN2, TBC1D25, TBCB, TBL1XR1, TCAIM, TCEA3, TCF19, TCF20, TCF3, TCF4, TCF7L2, TCTN2, TEAD1, TEP1, TET1, TET3, TEX264, TFRC, TGFBI, TGFBRAP1, TGIF2,
THAP1, THAP7, THBS1, THOC2, TICRR, TIMELESS, TIMM23B, TIMM44, TIPRL, TJAP1, TJP1, TJP2, TKT, TLCD5, TLE2, TLE4, TLN1, TM9SF2, TMA16, TMBIM6, TMED5, TMEM106C, TMEM109, TMEM127, TMEM131,
TMEM134, TMEM143, TMEM165, TMEM167A, TMEM167B, TMEM170A, TMEM178B, TMEM179B, TMEM18, TMEM184A, TMEM192, TMEM245, TMEM41A, TMEM41B, TMEM59, TMEM63B, TMEM68, TMEM70, TMEM97, TMOD2, TMPO, TNC, TNFRSF10B, TNPO3, TNRC6A,
TNS2, TOB1, TOB2, TOGARAM1, TOMM6, TOMM7, TOMM70, TOP1, TOPORS, TOR1A, TP53, TP53BP2, TP53I11, TP53INP2, TPP1, TPRKB, TRAF4, TRAF7, TRAP1, TRAPPC1, TRIM27, TRIM28, TRIM36, TRIM47, TRIM8,
TRIP13, TRIR, TRMT6, TRPS1, TSC1, TSC22D2, TSFM, TSR1, TTC17, TTK, TUBA1A, TUBA1B, TUBA1C, TUBB4B, TUBGCP4, TULP4, TXLNG, TXNDC11, TYK2, TYROBP, TYW3, UBA1, UBAP2L, UBB, UBC,
UBE2D1, UBE2D2, UBE2D3, UBE2E1, UBE2E3, UBE2G1, UBE2G2, UBE2J1, UBE2L3, UBE2Q1, UBE2R2, UBE2W, UBE3A, UBE3C, UBE4A, UBIAD1, UBL7, UBN1, UBTD2, UBTF, UGCG, UGT8, UHMK1, ULK1, UNC93B1,
UPF1, UQCRC1, URB2, USF1, USP1, USP14, USP22, USP3, USP34, USP36, USP37, USP5, USP54, USPL1, UTP3, VAPA, VAPB, VCL, VDR, VEZF1, VEZT, VPS25, VPS26B, VPS28, VPS37A,
WARS1, WASL, WBP11, WBP1L, WDR12, WDR33, WDR36, WDR37, WDR43, WDR45B, WDR55, WDR59, WDR6, WDR82, WDTC1, WIPF2, WNT10B, WNT7B, WRN, WRNIP1, WWP2, WWTR1, XBP1, XPC, XPO1,
XPO6, XPO7, YARS1, YBX3, YEATS2, YIPF3, YKT6, YLPM1, YOD1, YTHDF1, YTHDF2, YWHAB, YWHAE, ZBED6, ZBTB21, ZBTB37, ZBTB43, ZBTB7A, ZC3H13, ZC3H15, ZCCHC10, ZCCHC17, ZCCHC2, ZCCHC3, ZDHHC1,
ZDHHC12, ZDHHC16, ZDHHC2, ZEB2, ZER1, ZFAND5, ZFP36L1, ZFP91, ZFYVE26, ZKSCAN1, ZMAT3, ZMIZ1, ZMIZ2, ZMYND11, ZNF134, ZNF142, ZNF217, ZNF236, ZNF286B, ZNF287, ZNF318, ZNF429, ZNF431, ZNF445, ZNF460,
ZNF507, ZNF560, ZNF592, ZNF595, ZNF609, ZNF614, ZNF628, ZNF740, ZNF765, ZNF800, ZNF821, ZNF850, ZNFX1, ZRANB1, ZSWIM8, ZZEF1

Targets supported by qCLASH (6):
- HMGB2 (high mobility group box 2)
- KDM4A (lysine demethylase 4A)
- PDGFA (platelet derived growth factor subunit A)
- RBBP6 (RB binding protein 6, ubiquitin ligase)
- SRP72 (signal recognition particle 72)
- TNS3 (tensin 3)

microRNA: hsa-miR-93-3p
